Organism: Homo sapiens
Source: DGIdb

Targets (4):
- AR (androgen receptor): DTC
- GMNN (geminin DNA replication inhibitor): DTC
- HSPB1 (heat shock protein family B (small) member 1): DTC
- JUN (Jun proto-oncogene, AP-1 transcription factor subunit): DTC

Compound: CRIDANIMOD
